Disease: primary ciliary dyskinesia 7
Species: Rattus norvegicus
Database: Rat Genome Database disease ontology annotations
Description: A primary ciliary dyskinesia that is characterized by autosomal recessive inheritance with chronic respiratory infections, chronic sinusitis, recurrent bronchitis, and pneumonia beginning in infancy or early childhood and has material basis in mutation in the DNAH11 gene on chromosome 7p21.
Identifier: DOID:0110605
Synonyms: CILD7; DNAH11-RELATED CONDITION; primary ciliary dyskinesia 7 with or without situs inversus
Parent terms: is a primary ciliary dyskinesia
Evidence codes: ISO sequence orthology; ISS sequence or structural similarity

Genes annotated directly (2):
- Dnah1 (dynein, axonemal, heavy chain 1): ISO from ClinVar PMID:25741868
- Dnah11 (dynein, axonemal, heavy chain 11): ISO from CTD; ISO from OMIM; ISO from ClinVar PMID:12142464; 1 more
